# hypomyelinating leukodystrophy 21

Organism: Xenopus tropicalis
Source: Alliance of Genome Resources disease annotations
Evidence codes: IEA electronic annotation

A hypomyelinating leukodystrophy characterized by global developmental delay apparent from infancy with loss of motor, speech, and cognitive milestones in the first decades of life that has material basis in homozygous mutation in the POLR3K gene on chromosome 16p13.

Associated genes (1):
- polr3k (polymerase (RNA) III (DNA directed) polypeptide K, 12.3 kDa): implicated via orthology, IEA based on POLR3K (Hsa)

Identifier: DOID:0070407
Synonyms: HLD21
Parent terms: is a autosomal recessive disease; is a hypomyelinating leukodystrophy
